Transcription factor: ATOH7 (atonal bHLH transcription factor 7)
Species: Homo sapiens
Database: ChEA3 tissue library, brain
Content: genes co-expressed with the factor in samples of this tissue

Co-expressed genes (300):
CTC-512J12.7, RP11-812E19.14, RAB42P1, RP5-849L7.1, AK6P1, RP11-1236K1.8, RP11-1195F20.7, RABEPKP1, RPL7P35, RP11-54C4.2, GRPEL2P2, RP11-374M1.7, MTCO3P41, TRIM60P9Y, RP11-521C20.1, OR10AE3P, RP11-40C6.2, PIEZO1P2, ZMYND12, AC139085.2, USH2A, NDUFAF4P1, FGFR3P5, MYZAP, NF1P12,
RP11-439E19.6, RP11-697H9.5, CORO2A, H2AC9P, RP11-281B1.2, C1GALT1C1L, MYMK, CD79A, ASB9P1, SAMD8, MTND6P32, SIGLEC7, ADAT3, RP11-309P22.1, RP11-232L2.1, TTLL11, KB-1562D12.2, PDZRN4, TTC39DP, GAN, RP1-319M7.2, RP11-454L9.2, VDAC2P4, ZSCAN12P1, PACRG,
UBE2U, ALOXE3, MTND5P26, PABPC1P6, TAS2R31, SEPTIN14P8, RP5-1170D6.1, RP11-130N24.2, SSX13P, CDK5, BNIP3P33, KRT8P23, PSAT1P3, ADGRD1, NRBF2P1, RP11-730A19.9, HNRNPA1P73, ZNF726, TTLL1, CIDEA, NIFKP8, NUP50, GNA15, CTD-2135J3.4, RP11-744K17.3,
CTPS2, ENTREP2, RP11-273P3.1, HMGN2P27, LOC100421166, MRAP2, RP11-554D14.5, PDC, RPL12P4, RP11-753G20.2, IL17F, MTCO1P8, STX11, RP11-535N6.2, EEF1A1P33, AC241585.1, MRFAP1L1, EML4, CARS2, OR6L1P, RP11-480O10.2, ELSPBP1, GDPD1, ANKRD18EP, RP5-994D16.12,
ANGPTL5, SMIM43, TPI1P1, TMEM132C, PITHD1, PGAM2, HJV, RP11-163O19.11, VN1R84P, PANX2, CAMKK1, SDCBPP1, MTCYBP32, CTD-3162L10.5, USP17L7, TMEM25, ACACB, NGRN, CTD-2571L23.9, MED29, RP5-850E9.3, FRMPD2B, CIB3, PDCL2, RIMKLBP2,
MTND1P22, MEIG1, RP11-126O22.8, DDO, SLC17A7, NRGN, AC002398.9, RP11-466G12.2, ELFN2, NOS2P1, CDK5R2, RP11-366M4.2, RP11-536P16.2, PSD, IGHVII-20-3, ZC3HAV1L, RUSC2, RP11-32P22.1, TBX22, HPX, RRAGB, CHRM1, C22orf39, CACNG3, SCAMP5,
OVOL3, HMGN2P36, FBXL16, NGB, NPTXR, CYCSP41, DAOA, OR13C5, DIRAS1, CALM3, ZGLP1, ABCA11P, BCL2L2, RP11-428L21.2, RBFOX3, BIN2, PROKR2, GPR6, RP1-164F3.8, SEPTIN5, PAK1, LTK, CX3CL1, KCNQ2, CA4,
KLHDC3, ALAD, TMSB10P1, F8A2, FOXN3, RPL23AP6, CTF2P, VSIG8, TMEM59L, SH3BP1, RAB11FIP4, PDZD4, GPR25, RP11-126O22.11, RP11-463O9.1, LRRTM1, BNIP3P20, HNRNPA1P47, PIP5K1C, LDB2, CGREF1, IRF5P1, ASB1, UBE3AP2, ICAM5,
RAB3A, DDN, DMTN, JPH3, PHYHIP, PPIAP24, RASGEF1A, OR8B8, ARSF, PACSIN1, RP11-142L1.3, PRKCG, CAMK2N1, LL0XNC01-240C2.1, DLG4, ADAM11, DPPA5P1, GPR162, AC241377.1, AMELY, UBQLNL, APBA2, ATP6V1G2, KCNJ9, FAIM2,
SNAP25, C1orf216, RUNDC3A, DEAF1, LINGO1, ABHD8, SEMA6B, ITPKA, MLF2, RP11-227D13.2, HPGD, RAB6B, ATP6V0D1, PRKAR1B, PLPBP, NGEF, SYN1, JPH4, CA11, ATPSCKMT, THRA, HPCA, NCDN, DGKZ, YWHAH,
GABARAPL1, RPL21P54, EEF1A2, DTX1, SLC6A17, GPR156, PRDX5, KCNJ4, SCRT1, AC002486.2, ROGDI, KCNH3, EXTL1, PDXP, TLE5, CLEC4F, RP11-134K1.2, RP11-269G24.8, RP11-73E6.2, UNC5A, CAMK2A, SRCIN1, CBX7, SULT4A1, FOXRED1,
GPD1L, ST3GAL5, PRRT1, ARHGEF4, AF241726.2, SPRYD3, KCNAB2, RPL29P14, AC006116.22, GTF2IRD2P1, NCS1, PDE2A, C1orf115, ZNF385B, SNPH, PRKCZ, HAPLN4, MAPRE3, LYNX1, SYNGR1, SCN1B, RTN3, KCNJ12, ST6GALNAC6, EIF4E3
